Transcription factor: PAX5 (paired box 5)
Species: Homo sapiens
Database: ChEA3, Enrichr query co-occurrence library
Content: the 300 genes that most often appear with the factor in gene lists submitted for enrichment analysis

Co-occurring genes (297):
EBF1, CD79A, CD19, MS4A2, IRF4, BCL11A, LEF1, CD22, POU2AF1, ETS1, IRF8, MEF2C, BANK1, PRDM1, PTP4A3, CD79B, GATA3, IKZF3, TCF7L2, CXCR4, NCOA3, POU2F2, BACH2, EGR1, PRKCB,
BLNK, STAT1, IKZF1, BLK, CCR7, SPIB, MYC, PLPPR3, AFF3, FOS, AURKB, FCMR, FCRLA, CXCL10, RUNX1, FLI1, RORA, FOXP1, CR2, MYB, EGR2, RIPOR2, BCL11B, IL7R, CD72,
JUN, RUNX3, FCRL1, ESR1, CIITA, BHLHE40, TRAF3, PPP1R16B, ONECUT2, PXDN, IRF1, CXCR5, CACNA1A, HHAT, NFATC2, CD83, NR4A2, SELL, SMAD3, PRDM16, CHD6, CDKN1A, MRTFA, ZBTB16, CELSR1,
DLEC1, HDAC9, BCL2, ATF3, NFIB, CARD11, SMIM29, CD74, MAFB, RELN, CD38, IRF7, RALGPS2, GATA2, NFATC1, BCL6, PTPRC, MECOM, KLF4, CCND2, TNFRSF13C, VPREB3, SYK, EOMES, ZEB2,
ZFHX3, SLC6A2, ANK1, EGR3, LGALS13, PLCG2, SOX9, UXT, HOOK2, CCL5, NR5A1, CUX1, GFI1, IGF1R, NOTCH1, NFIA, RUNX2, EFNA2, BTLA, LCK, MEIS1, LPAR1, HOOK1, MMP9, NIBAN3,
TCF7L1, CD40, STAT4, CD44, CBFA2T3, TAL1, TOX, PAX2, CD37, CD180, CD2, IL21R, TINAGL1, RGS18, PDE4B, ITGA4, KIT, ITGAL, TCF7, FOXA1, CASZ1, CCND1, FGFR1, PTGS2, RASGRP1,
PAX7, RHOH, GLI2, PMAIP1, CACNA1E, NPPC, NFIX, DPYSL2, SETBP1, WDFY4, ARID5B, LGALS12, TNFAIP3, CADPS2, KCNMA1, INSM1, TCL1A, CACNA1I, THBS1, SORL1, PAX6, CUX2, CHST3, SATB1, STAT3,
PROX1, LMX1B, ZEB1, WT1, IGF1, TBX21, FLT3, ID3, CADM1, LHX1, PRKCA, FOXO1, PPARG, SPI1, NR4A3, FOSL2, NCAM1, TRPM2, NFKB1, TENT5C, LYN, EGFR, MAF, LRIG1, ESRRG,
BTK, ITGB2, DPP4, SOX2, PIK3AP1, PLXNC1, PTPRN2, PDPK1, CELF2, FN1, LMO2, AUTS2, ERBB4, DDR2, PAX3, EBF3, GATA4, NELL2, NR2F2, AKAP12, DOCK2, LTB, SOX5, ST6GAL1, PRKCE,
HCK, DTX1, CXCL12, IL2RB, ROBO1, TIAM1, ARID1B, GRIK3, TNS3, SMAD7, NR3C1, LAPTM5, SGK1, EN2, PCDHA6, MELTF, PKN1, JARID2, IRF2, NR4A1, KLHL14, S1PR1, PITX2, ICAM1, CPA4,
CACNA1C, CEBPA, JAK3, REL, IFIT3, CDK6, TGFBR2, FOXO3, COL1A1, PRKCH, HIF1A, TOX4, RARA, CD8A, PREX1, POU3F2, CNTNAP2, CD69, CHD7, IL16, NTN1, ISG20, PIK3C2B, LHX2, IL1B,
MKI67, HMGA2, ELMO1, RASGRP3, JUNB, IRAG2, BTG2, FGFR2, ADAM12, DLGAP2, GLIS3, LY86, SHOX2, ABCA1, CHEK2, NLRP6, JCHAIN, GATA6, KLF12, CD48, PDGFRA, SHANK2
